GO term: regulation of reactive oxygen species metabolic process
Species: Caenorhabditis elegans
Database: Gene Ontology annotations
Description: Any process that modulates the frequency, rate or extent of reactive oxygen species metabolic process.
Identifier: GO:2000377
Synonyms: regulation of reactive oxygen species metabolism; regulation of ROS metabolic process
Parent terms: is a regulation of metabolic process
Regulates: regulates reactive oxygen species metabolic process
Child terms with annotated genes: regulation of reactive oxygen species biosynthetic process (3); negative regulation of reactive oxygen species metabolic process (2)
Aspect: biological process
Evidence codes: IBA biological aspect of ancestor; IMP mutant phenotype; ISS sequence or structural similarity

Genes annotated directly (2):
- dhs-7 (NAD(P)-binding protein): involved in, ISS PMID:25961505
- clk-1 (NADPH-dependent 3-demethoxyubiquinone 3-hydroxylase, mitochondrial): involved in, IMP (occurs in nucleus) PMID:25961505; IBA

Further genes annotated to more specific terms (3):
- mcu-1 (Calcium uniporter protein, mitochondrial)
- vit-6 (Vitellogenin-6)
- zmp-2 (Matrix metalloproteinase-B)
